autosomal recessive spinocerebellar ataxia 31
Mus musculus, Alliance of Genome Resources disease annotations

An autosomal recessive cerebellar ataxia characterized by global developmental delay with hypotonia and variably impaired intellectual and language development that has material basis in homozygous or compound heterozygous mutation in the ATG7 gene on chromosome 3p25.

Identifier: DOID:0070412
Synonyms: ATG7-RELATED CONDITION; SCAR31
Parent terms: is a autosomal recessive cerebellar ataxia
Evidence codes: IEA electronic annotation

Associated genes (1):
- Atg7 (autophagy related 7): implicated via orthology, IEA based on ATG7 (Hsa)
